Organism: Mus musculus
Source: Enrichr library MGI Mammalian Phenotype 2017
Set type: genes associated with a phenotype

Genes (46):
- Hspg2 (perlecan (heparan sulfate proteoglycan 2))
- Xylt1 (xylosyltransferase 1)
- Mmp14 (matrix metallopeptidase 14 (membrane-inserted))
- Bag3 (BCL2-associated athanogene 3)
- Igf1 (insulin-like growth factor 1)
- CSHL1
- Nppc (natriuretic peptide type C)
- Igf2bp1 (insulin-like growth factor 2 mRNA binding protein 1)
- Gnpat (glyceronephosphate O-acyltransferase)
- Gdf5 (growth differentiation factor 5)
- Ihh (Indian hedgehog)
- Eed (embryonic ectoderm development)
- Mia3 (MIA SH3 domain ER export factor 3)
- Acan (aggrecan)
- Spred2 (sprouty-related EVH1 domain containing 2)
- Fgfr3 (fibroblast growth factor receptor 3)
- Meg3 (maternally expressed 3)
- Bpnt2 (3'(2'), 5'-bisphosphate nucleotidase 2)
- Plcb1 (phospholipase C, beta 1)
- Chst11 (carbohydrate sulfotransferase 11)
- Gusb (glucuronidase, beta)
- Smpd3 (sphingomyelin phosphodiesterase 3, neutral)
- Col10a1 (collagen, type X, alpha 1)
- Matn3 (matrilin 3)
- Pkd1 (polycystin 1, transient receptor potential channel interacting)
- Pex7 (peroxisomal biogenesis factor 7)
- Trps1 (transcriptional repressor GATA binding 1)
- Comp (cartilage oligomeric matrix protein)
- Tpo (thyroid peroxidase)
- Ercc2 (excision repair cross-complementing rodent repair deficiency, complementation group 2)
- Npr2 (natriuretic peptide receptor 2)
- P3h1 (prolyl 3-hydroxylase 1)
- Prkg2 (protein kinase, cGMP-dependent, type II)
- Pthlh (parathyroid hormone-like peptide)
- Hhat (hedgehog acyltransferase)
- Twsg1 (twisted gastrulation BMP signaling modulator 1)
- Runx2 (runt related transcription factor 2)
- Col2a1 (collagen, type II, alpha 1)
- Phex (phosphate regulating endopeptidase homolog, X-linked)
- Ncoa3 (nuclear receptor coactivator 3)
- Evc2 (EvC ciliary complex subunit 2)
- Tg (thyroglobulin)
- Slc6a3 (solute carrier family 6 (neurotransmitter transporter, dopamine), member 3)
- Hapln1 (hyaluronan and proteoglycan link protein 1)
- Papss2 (3'-phosphoadenosine 5'-phosphosulfate synthase 2)
- Ddr2 (discoidin domain receptor family, member 2)

Set: MP:0002427 disproportionate dwarf
